Organism: Xenopus tropicalis
Source: Gene Ontology annotations
Aspect: molecular function
Evidence codes: IBA biological aspect of ancestor

Genes annotated directly: enables, IBA (4):
XB5843935, kctd8, kctd16, kctd12

Further genes annotated to more specific terms (6):
chrm2, chrm3, chrm4, chrm1, LOC116411747, chrm5

GO term: G protein-coupled neurotransmitter receptor activity
Combining with a neurotransmitter and transmitting the signal across the membrane by activating an associated G-protein; promotes the exchange of GDP for GTP on the alpha subunit of a heterotrimeric G-protein complex.
Identifier: GO:0099528
Synonyms: G-protein coupled neurotransmitter receptor activity
Parent terms: is a G protein-coupled receptor activity; is a neurotransmitter receptor activity
Child terms with annotated genes: G protein-coupled acetylcholine receptor activity (6)
